PMC9691391-7945884.f3.pdf-41-ENSG00000166261 ZNF202
Homo sapiens, Enrichr library Rummagene transcription factors

Study: PMC9691391
Set type: gene sets mined from supplementary tables of open-access papers
Resource: https://rummagene.com/

Genes (55):
AASDH ACOT1 ACOT2 ADPGK ANXA7 CDHR1 CEP192 CEP97 CMC2 CNOT12 CNTNAP5 COL6A3 CRY2 CRYBG3 CTTNBP2NL DNMT3B DRAM1 DTL EI24 FANCI FRZB GXYLT1 HSPA2 IGF2R KCNAB1
KDELR1 LMO3 LRRC57 LRRTM1 LSM4 MYLK NCAPH NIPSNAP1 PIK3R4 PLGRKT PRDX3 PRKAR1B PRR11 PYGO2 RPA3 RPL22L1 SLC26A11 SLC66A3 SMPD1 STX3 SUPT7L TRAFD1 TRPA1 TUFT1 TXN
UBXN8 UPF2 USP9X VAMP3 ZNF445
